Phenotype: abnormal facial nerve morphology
Species: Mus musculus
Database: Mouse Genome Informatics, Mammalian Phenotype annotations of single-gene genotypes
Description: any structural anomaly of the sensory and motor nerve that supplies the muscles of facial expression and the expression and taste at the anterior two-thirds of the tongue; principal branches are the superficial opthalmic, buccal, palatine and hyomandibular
Identifier: MP:0001071
Synonyms: abnormal CN-VII morphology
Parent terms: is a abnormal cranial nerve morphology
Child terms with annotated genes: absent facial nerve (4); thin facial nerve (2); abnormal facial nerve topology (2)

Genes whose perturbation gives this phenotype (29):
- Otulin (OTU deubiquitinase with linear linkage specificity): Otulin<m3Sapc>/Otulin<m3Sapc> PMID:16354937
- Hoxa1 (homeobox A1): Hoxa1<tm3.1Mrc>/Hoxa1<tm4(Hoxb1)Mrc> PMID:16890163
- Neurog2 (neurogenin 2): Neurog2<tm1Fgu>/Neurog2<tm1Fgu> PMID:20133851
- m7Sapc: m7Sapc/m7Sapc PMID:16354937
- Hoxa2 (homeobox A2): Hoxa2<tm1Ipc>/Hoxa2<tm1Ipc> PMID:7903601; Hoxa2<tm1Grid>/Hoxa2<tm1Grid> PMID:7903600; Hoxa2<tm1Grid>/Hoxa2<tm1Grid> PMID:11578867; 1 more
- Hoxb2 (homeobox B2): Hoxb2<tm1Mrc>/Hoxb2<tm1Mrc> PMID:9012503; Hoxb2<tm1Mrc>/Hoxb2<+> PMID:9012503
- Gdf15 (growth differentiation factor 15): Gdf15<tm1Kuns>/Gdf15<tm1Kuns> PMID:19864576
- Arhgap35 (Rho GTPase activating protein 35): Arhgap35<tm1Jset>/Arhgap35<tm1Jset> PMID:11283609
- Dlx1 (distal-less homeobox 1): Dlx1<tm1Jlr>/Dlx1<tm1Jlr> PMID:9187081
- Plxna4 (plexin A4): Plxna4<tm1Hfu>/Plxna4<tm1Hfu> PMID:15814794
- Eya1 (EYA transcriptional coactivator and phosphatase 1): Eya1<tm1Rilm>/Eya1<+> PMID:10471511
- Grb2 (growth factor receptor bound protein 2): Grb2<tm1Paw>/Grb2<tm2Paw> PMID:11369229
- Meis2 (Meis homeobox 2): Meis2<tm1.2Zkoz>/Meis2<tm1.2Zkoz> PMID:26545946
- Gata3 (GATA binding protein 3): Gata3<tm1Gsv>/Gata3<tm1Gsv> PMID:34383890
- Tbx1 (T-box 1): Tbx1<tm1Pa>/Tbx1<tm1Pa> PMID:15652707
- Egr2 (early growth response 2): Egr2<tm1Pch>/Egr2<tm1Pch> PMID:7903221
- Ednra (endothelin receptor type A): Ednra<tm1Ywa>/Ednra<tm1Ywa> PMID:9449664
- Hoxb1 (homeobox B1): Hoxb1<tm1Brd>/Hoxb1<tm1Brd> PMID:8967950; Hoxb1<tm2Brd>/Hoxb1<tm2Brd> PMID:8967950; Hoxb1<tm1Mrc>/Hoxb1<tm1Mrc> PMID:8898234; 1 more
- Phox2a (paired-like homeobox 2a): Phox2a<tm1.1Sgu>/Phox2a<tm1.1Sgu> PMID:10882479; Phox2a<tm1Jbr>/Phox2a<tm1Jbr> PMID:20133851
- Dlx2 (distal-less homeobox 2): Dlx2<tm1Jlr>/Dlx2<tm1Jlr> PMID:7590232; Dlx2<tm1Jlr>/Dlx2<tm1Jlr> PMID:9187081
- Six1 (sine oculis-related homeobox 1): Six1<tm1Mair>/Six1<+> PMID:12874121
- Nrp1 (neuropilin 1): Nrp1<tm1Hfu>/Nrp1<tm1Hfu> PMID:15545635
- Tbce (tubulin-specific chaperone E): Tbce<pmn>/Tbce<pmn> PMID:1641039
- Erbb4 (erb-b2 receptor tyrosine kinase 4): Erbb4<tm1Grl>/Erbb4<tm1Grl> PMID:7477376
- Cdk5 (cyclin dependent kinase 5): Cdk5<tm1Kul>/Cdk5<tm1Kul> PMID:8855328
- Arb2a (ARB2 cotranscriptional regulator A): Arb2a<Tg(Tyr)TpNpin>/Arb2a<Tg(Tyr)TpNpin> PMID:29311329
- Tfap2a (transcription factor AP-2, alpha): Tfap2a<tm1Will>/Tfap2a<tm1Will> PMID:8622766
- Myh10 (myosin, heavy polypeptide 10, non-muscle): Myh10<tm3Rsad>/Myh10<tm3Rsad> PMID:15034141
- Slc5a3 (solute carrier family 5 (inositol transporters), member 3): Slc5a3<tm1Skc>/Slc5a3<tm1Skc> PMID:16174787

Further genes annotated to more specific terms (5):
- Rpgrip1l (Rpgrip1-like)
- Polb (polymerase (DNA directed), beta)
- Psph (phosphoserine phosphatase)
- Morc2a (microrchidia 2A)
- Phox2b (paired-like homeobox 2b)
